Sensorineural hearing loss
Homo sapiens, Enrichr library Jensen DISEASES

Set type: genes associated with a disease
Resource: http://diseases.jensenlab.org/

Genes (103):
ACTG1, ALMS1, ATOH1, ATP1A3, ATP6V0A4, ATP6V1B1, BDNF, BSND, CATSPER2, CDH23, CEP250, CEP78, CHD7, CLCNKB, CLDN14, CLRN1, COL11A1, COL11A2, COL4A3, COL4A4, COL4A5, CRLF1, DIAPH1, EDN3, EDNRB,
EYA4, FGF3, FOXI1, GATA3, GIPC3, GJB2, GJB3, GJB4, GJB6, GSDME, HAS1, HINT1, IL1RN, KCNE1, KCNJ10, KCNQ1, KCNQ4, LOXHD1, MITF, MT-RNR1, MT-TL1, MT-TS1, MYH14, MYH9, MYO15A,
MYO1A, MYO1C, MYO1E, MYO1F, MYO6, MYO7A, NDP, NLRP3, NOTCH1, NPL, NTF3, OTOF, OTOGL, PAX2, PAX3, PCDH15, PEX6, PJVK, POU3F4, POU4F3, PRPS1, PTPRQ, RPS19, RTEL1, RTEL1-TNFRSF6B,
SALL1, SERAC1, SLC17A8, SLC19A2, SLC26A4, SLC52A1, SLC52A2, SLC52A3, SMPX, SOX10, STRC, SYNE4, TBL1X, TBL1Y, TECTA, TECTB, TIGD1, TIMCC, TIMM8A, TMC1, TMPRSS3, TPRN, UBR1, UCN, USH1C,
USH1G, USH2A, WFS1
